Organism: Homo sapiens
Source: Enrichr library DisGeNET
Set type: genes associated with a disease
Resource: https://www.disgenet.org

Genes (25):
- CD209 (CD209 molecule)
- TIA1 (TIA1 cytotoxic granule associated RNA binding protein)
- SMOC1 (SPARC related modular calcium binding 1)
- TLR3 (toll like receptor 3)
- CXCR4 (C-X-C motif chemokine receptor 4)
- CCL4 (C-C motif chemokine ligand 4)
- EIF3A (eukaryotic translation initiation factor 3 subunit A)
- OASL (2'-5'-oligoadenylate synthetase like)
- ERVW-1 (endogenous retrovirus group W member 1, envelope)
- LTF (lactotransferrin)
- CRP (C-reactive protein)
- IL2 (interleukin 2)
- IFNL3 (interferon lambda 3)
- IVNS1ABP (influenza virus NS1A binding protein)
- EIF4B (eukaryotic translation initiation factor 4B)
- CCL3 (C-C motif chemokine ligand 3)
- TIAL1 (TIA1 cytotoxic granule associated RNA binding protein like 1)
- MIRLET7C (microRNA let-7c)
- SAT1 (spermidine/spermine N1-acetyltransferase 1)
- CCR5 (C-C motif chemokine receptor 5)
- IL10 (interleukin 10)
- G3BP1 (G3BP stress granule assembly factor 1)
- CCL5 (C-C motif chemokine ligand 5)
- PTPN11 (protein tyrosine phosphatase non-receptor type 11)
- TRAT1 (T cell receptor associated transmembrane adaptor 1)

Gene list: Tick-Borne Encephalitis
